Relations of Homo sapiens ZNF585A in curated interaction databases, through Pathway Commons

ZNF585A interacts with ABCG2 (BioGRID) [PMID 26496610]; ACTG1 (BioGRID) [PMID 26496610]; ACTR2 (BioGRID) [PMID 26496610]; AFAP1 (BioGRID) [PMID 26496610]; ATP6V1A (BioGRID) [PMID 26496610]; BASP1 (BioGRID) [PMID 26496610]; BCAS2 (BioGRID) [PMID 26496610]; BMP2K (BioGRID) [PMID 26496610]; CAPZA2 (BioGRID) [PMID 26496610]; CAPZB (BioGRID) [PMID 26496610]; CAVIN1 (BioGRID) [PMID 26496610]; CAVIN3 (BioGRID) [PMID 26496610]; CBX5 (IntAct/BioGRID) [PMID 20562864]; CD44 (BioGRID) [PMID 26496610]; CHTOP (IntAct/BioGRID) [PMID 30021884]; CLCN7 (BioGRID) [PMID 26496610]; COBL (BioGRID) [PMID 26496610]; CORO1C (BioGRID) [PMID 26496610]; CUL3 (BioGRID) [PMID 35563538]; CYBRD1 (BioGRID) [PMID 26496610]; DBN1 (BioGRID) [PMID 26496610]; DENND2B (BioGRID) [PMID 26496610]; DSG2 (BioGRID) [PMID 26496610]; DST (BioGRID) [PMID 26496610]; EPS15 (BioGRID) [PMID 26496610].
ZNF585A interacts with FARP1 (BioGRID) [PMID 26496610]; FLII (BioGRID) [PMID 26496610]; FLNA (BioGRID) [PMID 26496610]; FLOT2 (BioGRID) [PMID 26496610]; GPRC5A (BioGRID) [PMID 26496610]; GSN (BioGRID) [PMID 26496610]; INF2 (BioGRID) [PMID 26496610]; JUP (BioGRID) [PMID 26496610]; KIDINS220 (BioGRID) [PMID 26496610]; LAMTOR1 (BioGRID) [PMID 26496610]; LIMA1 (BioGRID) [PMID 26496610]; LMO7 (BioGRID) [PMID 26496610]; LRRFIP2 (BioGRID) [PMID 26496610]; MBD3 (BIND) [PMID 14633992]; MICAL3 (BioGRID) [PMID 26496610]; MISP (BioGRID) [PMID 26496610]; MKNK1 (BioGRID) [PMID 26496610]; MYO18A (BioGRID) [PMID 26496610]; MYO5A (BioGRID) [PMID 26496610]; MYO5B (BioGRID) [PMID 26496610]; NEXN (BioGRID) [PMID 26496610]; NF2 (BioGRID) [PMID 26496610]; PALM2AKAP2 (BioGRID) [PMID 26496610]; PFN1 (BioGRID) [PMID 26496610]; PLEKHG3 (BioGRID) [PMID 26496610].
ZNF585A interacts with RACGAP1 (BioGRID) [PMID 26496610]; SPG7 (BioGRID) [PMID 26496610]; SPTAN1 (BioGRID) [PMID 26496610]; SPTBN1 (BioGRID) [PMID 26496610]; STOM (BioGRID) [PMID 26496610]; STON2 (BioGRID) [PMID 26496610]; SVIL (BioGRID) [PMID 26496610]; SYNPO (BioGRID) [PMID 26496610]; TAF5 (BioGRID) [PMID 26496610]; TFRC (BioGRID) [PMID 26496610]; TMOD3 (BioGRID) [PMID 26496610]; TOP3B (BioGRID) [PMID 35748872]; TPM4 (BioGRID) [PMID 26496610]; TPRN (BioGRID) [PMID 26496610]; TRPM7 (BioGRID) [PMID 26496610]; XPR1 (BioGRID) [PMID 26496610]; ZDHHC5 (BioGRID) [PMID 26496610].